Organism: Homo sapiens
Source: miEAA, miRTarBase mature

microRNAs (12):
- hsa-miR-1226-3p
- hsa-miR-149-5p
- hsa-miR-23b-3p
- hsa-miR-24-3p
- hsa-miR-383-3p
- hsa-miR-4284
- hsa-miR-4466
- hsa-miR-4746-3p
- hsa-miR-4798-3p
- hsa-miR-675-5p
- hsa-miR-6750-3p
- hsa-miR-7977

microRNA set: PRPF6
